# tuberculosis

Organism: Homo sapiens
Source: Harmonizome dataset GWASdb SNP-Disease Associations
Set type: disease
Association: gene-disease associations by manual GWAS curation
Measurement: genetic association by data aggregation from genome-wide association and other genetic association studies

A primary bacterial infectious disease that is located_in lungs, located_in lymph nodes, located_in pericardium, located_in brain, located_in pleura or located_in gastrointestinal tract, has_material_basis_in Mycobacterium tuberculosis, which is transmitted_by droplets released into the air when an infected person coughs or sneezes. (Human Disease Ontology, DOID_399)

Genes (72):
- SLC14A2 (solute carrier family 14 member 2)
- DYNC2H1 (dynein cytoplasmic 2 heavy chain 1)
- C2CD2 (C2 calcium dependent domain containing 2)
- IL2RB (interleukin 2 receptor subunit beta)
- STXBP5 (syntaxin binding protein 5)
- CDH13 (cadherin 13)
- DCUN1D5 (defective in cullin neddylation 1 domain containing 5)
- PARD3B (par-3 family cell polarity regulator beta)
- DSCAM (DS cell adhesion molecule)
- ZFPM2 (zinc finger protein, FOG family member 2)
- NAA60 (N-alpha-acetyltransferase 60, NatF catalytic subunit)
- DUSP14 (dual specificity phosphatase 14)
- ZNF229 (zinc finger protein 229)
- VWA8 (von Willebrand factor A domain containing 8)
- MYO1D (myosin ID)
- CHN1 (chimerin 1)
- AHCYL2 (adenosylhomocysteinase like 2)
- SPON1 (spondin 1)
- FHIT (fragile histidine triad diadenosine triphosphatase)
- CD226 (CD226 molecule)
- GFOD1 (Gfo/Idh/MocA-like oxidoreductase domain containing 1)
- AKNAD1 (AKNA domain containing 1)
- ACBD6 (acyl-CoA binding domain containing 6)
- DNAH11 (dynein axonemal heavy chain 11)
- ST6GALNAC3 (ST6 N-acetylgalactosaminide alpha-2,6-sialyltransferase 3)
- BCL2L11 (BCL2 like 11)
- PTPRD (protein tyrosine phosphatase receptor type D)
- XYLT1 (xylosyltransferase 1)
- NCKAP5 (NCK associated protein 5)
- UBXN11 (UBX domain protein 11)
- ANO2 (anoctamin 2)
- SAMD4A (sterile alpha motif domain containing 4A)
- UBASH3B (ubiquitin associated and SH3 domain containing B)
- KCNAB1 (potassium voltage-gated channel subfamily A regulatory beta subunit 1)
- GABRB1 (gamma-aminobutyric acid type A receptor subunit beta1)
- PLS1 (plastin 1)
- RBL2 (RB transcriptional corepressor like 2)
- SGIP1 (SH3GL interacting endocytic adaptor 1)
- COL12A1 (collagen type XII alpha 1 chain)
- SDK1 (sidekick cell adhesion molecule 1)
- AKR1C3 (aldo-keto reductase family 1 member C3)
- ARAP2 (ArfGAP with RhoGAP domain, ankyrin repeat and PH domain 2)
- NACC2 (NACC family member 2)
- UBA6 (ubiquitin like modifier activating enzyme 6)
- ERBB4 (erb-b2 receptor tyrosine kinase 4)
- KLF12 (KLF transcription factor 12)
- NPAS3 (neuronal PAS domain protein 3)
- LEKR1 (leucine, glutamate and lysine rich 1)
- CSMD1 (CUB and Sushi multiple domains 1)
- REPS2 (RALBP1 associated Eps domain containing 2)
- VSTM2A (V-set and transmembrane domain containing 2A)
- SGMS1 (sphingomyelin synthase 1)
- SOX6 (SRY-box transcription factor 6)
- TMEM51 (transmembrane protein 51)
- ZNF318 (zinc finger protein 318)
- C17orf78 (chromosome 17 open reading frame 78)
- IGSF21 (immunoglobin superfamily member 21)
- MAGI1 (membrane associated guanylate kinase, WW and PDZ domain containing 1)
- LRP1B (LDL receptor related protein 1B)
- GEMIN7 (gem nuclear organelle associated protein 7)
- SCD5 (stearoyl-CoA desaturase 5)
- MRRF (mitochondrial ribosome recycling factor)
- SLIT3 (slit guidance ligand 3)
- GALNT13 (polypeptide N-acetylgalactosaminyltransferase 13)
- DNAH8 (dynein axonemal heavy chain 8)
- BMAL1 (basic helix-loop-helix ARNT like 1)
- CCDC148 (coiled-coil domain containing 148)
- LHFPL6 (LHFPL tetraspan subfamily member 6)
- LRP2 (LDL receptor related protein 2)
- RANBP3L (RAN binding protein 3 like)
- ERP44 (endoplasmic reticulum protein 44)
- RBFOX1 (RNA binding fox-1 homolog 1)

Link: http://jjwanglab.org/gwasdb/gwasdb2/gwasdb2/go_trait/DOID:399
